NDP-AS1
Homo sapiens, Enrichr library lncHUB lncRNA Co-Expression

Set type: genes whose expression correlates most with the named gene across public RNA-seq samples
Resource: https://amp.pharm.mssm.edu/lnchub/

Genes (100):
ADCY2, ADCY8, ADCYAP1R1, AHCYL1, APBA2, ATP1A2, ATP1B2, BAALC, CACNG7, CADM4, CCDC163, CDH20, CERS1, CTNNA2, CTNND2, DBX2, DCLK1, DCLK2, DENND5A, DIPK1C, DNAJC18, DTNA, FAM107A, FAM168A, FAM181B,
FEZ1, FGF1, FMN2, GDF1, GFAP, GPM6A, GPM6B, GPR37L1, GPRC5B, GRIA1, GRIK4, HEPACAM, HEPN1, IL17D, IQCJ-SCHIP1, IQCK, JAM2, KCNJ10, LIX1, MAPK8IP1, MIR9-1HG, MLC1, NDP, NDRG2, NIM1K,
NPAS3, PCDHGA1, PCDHGA11, PCDHGA12, PCDHGA2, PCDHGA3, PCDHGA4, PCDHGA5, PCDHGA6, PCDHGA7, PCDHGA8, PCDHGA9, PCDHGB1, PCDHGB2, PCDHGB3, PCDHGB4, PCDHGB5, PCDHGB6, PCDHGB7, PCDHGC5, PCYT1B, PEA15, PLEKHB1, PMP2, POU3F2,
PPP2R2B, QKI, RAB41, RFTN2, RFX4, RGMA, RND2, SALL2, SCHIP1, SCRG1, SEPTIN7, SFXN5, SLC1A3, SLC25A26, SLCO1C1, SMOX, SNN, SPARCL1, SRI, SYT11, TRIM9, TSC22D4, TTYH1, TUBB2B, ZNF853
